Disease: myopathy caused by variation in POMGNT1
Species: Homo sapiens
Database: GenCC gene-disease validity submissions
Identifier: MONDO:0700068

Genes (1):
- POMGNT1 (protein O-linked mannose N-acetylglucosaminyltransferase 1 (beta 1,2-)): definitive (autosomal recessive, ClinGen) PMID:11709191 PMID:12588800; strong (autosomal recessive, PanelApp Australia) PMID:26908613 PMID:27391550; definitive (autosomal recessive, Natera)
